microRNA set: Ubtd2
Species: Mus musculus
Database: miEAA, NPInter mature

microRNAs (8):
- mmu-miR-154-3p
- mmu-miR-1982-3p
- mmu-miR-200a-3p
- mmu-miR-29a-3p
- mmu-miR-29b-3p
- mmu-miR-29c-3p
- mmu-miR-3475-3p
- mmu-miR-767
